GSTK1 (Homo sapiens): relations recorded in curated interaction databases

GSTK1 interacts with A2ML1 (BioGRID) [PMID 33961781]; AGPS (BioGRID) [PMID 34079125]; AHSA1 (IntAct) [PMID 17353931]; ALDH6A1 (BioGRID) [PMID 26344197]; ANLN (BioGRID) [PMID 33961781]; ARL1 (IntAct) [PMID 17353931]; ARMT1 (IntAct) [PMID 17353931]; ATXN10 (IntAct/BioGRID) [PMID 17353931]; BAX (BioGRID) [PMID 31536960]; CAT (IntAct/BioGRID) [PMID 29568061]; CCAR2 (IntAct/BioGRID) [PMID 17353931]; CCDC47 (IntAct) [PMID 17353931]; CCNDBP1 (IntAct/BioGRID) [PMID 25416956]; CCR1 (BioGRID) [PMID 33961781]; CDK2 (IntAct) [PMID 17353931]; CDKAL1 (BioGRID) [PMID 33961781]; CENPM (BioGRID) [PMID 33961781]; CFTR (IntAct) [PMID 36012204]; CHMP4C (BioGRID) [PMID 31586073]; CISD3 (BioGRID) [PMID 27499296]; CLPP (IntAct/BioGRID) [PMID 26058080, 32628020]; CMSS1 (IntAct) [PMID 17353931]; COPB2 (IntAct) [PMID 17353931]; COPG1 (IntAct) [PMID 17353931]; COQ9 (BioGRID) [PMID 27499296].
GSTK1 interacts with COX5A (BioGRID) [PMID 31536960]; CPSF3 (IntAct) [PMID 17353931]; CS (BioGRID) [PMID 32877691, 34079125]; CST8 (BioGRID) [PMID 33961781]; CUL4A (IntAct) [PMID 17353931]; CYCS (IntAct/BioGRID) [PMID 17353931, 26344197]; CYP1A1 (BioGRID) [PMID 26186194]; DCAF11 (BioGRID) [PMID 33961781]; DCAF8 (IntAct/BioGRID) [PMID 28514442]; DCTN1 (IntAct/BioGRID) [PMID 17353931]; DCXR (IntAct) [PMID 17353931]; DDB1 (IntAct) [PMID 17353931]; DDOST (IntAct/BioGRID) [PMID 17353931]; DDX5 (IntAct) [PMID 17353931]; DNAAF5 (IntAct/BioGRID) [PMID 17353931]; DNAJA1 (IntAct) [PMID 17353931]; DNAJC11 (IntAct) [PMID 17353931]; DSTN (BioGRID) [PMID 31536960]; E2F4 (BioGRID) [PMID 35253629]; ECT2 (BioGRID) [PMID 31586073]; EFTUD2 (IntAct/BioGRID) [PMID 17353931]; EGFR (BioGRID) [PMID 24797263]; EHD4 (IntAct) [PMID 17353931]; EIF4G2 (IntAct) [PMID 17353931]; EPPK1 (IntAct/BioGRID) [PMID 17353931].
GSTK1 interacts with ESR2 (BioGRID) [PMID 29509190]; FABP3 (BioGRID) [PMID 31536960]; FAM9B (IntAct/BioGRID) [PMID 25416956, 31515488]; FANCI (IntAct/BioGRID) [PMID 17353931]; FAR1 (IntAct) [PMID 17353931]; FKBP2 (BioGRID) [PMID 31536960]; FN1 (IntAct/BioGRID) [PMID 19738201]; GATD3 (BioGRID) [PMID 32877691]; GRB2 (IntAct/BioGRID) [PMID 18230642, 18624398]; GTF2I (IntAct) [PMID 17353931]; GTF3C3 (IntAct) [PMID 17353931]; GUK1 (BioGRID) [PMID 31536960]; HEATR3 (IntAct) [PMID 17353931]; HIRA (BioGRID) [PMID 33961781]; HNF4A (BIND) [PMID 14988562]; HNRNPH3 (IntAct) [PMID 17353931]; HNRNPM (IntAct/BioGRID) [PMID 17353931]; HRNR (IntAct/BioGRID) [PMID 17353931]; HSCB (IntAct/BioGRID) [PMID 28380382]; HSD17B11 (IntAct) [PMID 17353931]; HSPA8 (BioGRID) [PMID 32687490]; HSPD1 (IntAct/BioGRID) [PMID 28514442, 33961781]; HTR1B (IntAct/BioGRID) [PMID 17353931]; IARS1 (BioGRID) [PMID 17353931]; IFT57 (IntAct) [PMID 16169070].
GSTK1 interacts with IGF2BP2 (IntAct) [PMID 17353931]; IMMT (IntAct) [PMID 17353931]; IPO4 (IntAct/BioGRID) [PMID 17353931]; ITGA4 (BioGRID) [PMID 22623428]; KIF14 (BioGRID) [PMID 31586073]; KIF23 (BioGRID) [PMID 31586073]; KIFBP (IntAct/BioGRID) [PMID 17353931]; KRT27 (IntAct/BioGRID) [PMID 32296183]; L3HYPDH (BioGRID) [PMID 26186194, 33961781]; LDHD (BioGRID) [PMID 33961781]; LIMA1 (IntAct/BioGRID) [PMID 28514442, 33961781]; LRPPRC (IntAct/BioGRID) [PMID 17353931]; LRRK2 (IntAct) [PMID 31046837]; MATR3 (IntAct/BioGRID) [PMID 17353931]; MBNL1 (BioGRID) [PMID 33961781]; MCM4 (IntAct) [PMID 17353931]; MCM7 (IntAct/BioGRID) [PMID 17353931]; ME1 (BioGRID) [PMID 26344197]; MICOS10 (BioGRID) [PMID 22114354]; MRPL38 (BioGRID) [PMID 33961781]; NCAPH (IntAct) [PMID 17353931]; NCBP1 (IntAct) [PMID 17353931]; NCDN (IntAct) [PMID 17353931]; NCR1 (BioGRID) [PMID 33961781]; NIPSNAP3A (BioGRID) [PMID 33961781].
GSTK1 interacts with NOC4L (IntAct) [PMID 17353931]; NR2C2 (BioGRID) [PMID 30463901]; NTNG1 (BioGRID) [PMID 33961781]; NUP35 (BioGRID) [PMID 32344865]; NUP93 (IntAct) [PMID 17353931]; OGFR (IntAct) [PMID 17353931]; OSER1 (BioGRID) [PMID 33961781]; PAG1 (IntAct/BioGRID) [PMID 28514442]; PCBP1 (IntAct) [PMID 17353931]; PDCD6IP (IntAct/BioGRID) [PMID 17353931]; PDHA1 (BioGRID) [PMID 34079125]; PDS5A (IntAct) [PMID 17353931]; PDXDC1 (IntAct) [PMID 17353931]; PEX5 (BioGRID) [PMID 20178365, 22002062, 30378028]; PFKP (IntAct) [PMID 17353931]; PIP4K2A (IntAct/BioGRID) [PMID 21988832]; PKM (BioGRID) [PMID 31536960]; PLEKHA4 (BioGRID) [PMID 31091453]; POLD1 (IntAct) [PMID 17353931]; POLR1C (IntAct) [PMID 17353931]; PPIF (BioGRID) [PMID 26344197]; PPP2R1A (BioGRID) [PMID 33961781]; PPP2R2D (IntAct/BioGRID) [PMID 28514442, 33961781]; PRPF19 (IntAct/BioGRID) [PMID 21988832]; PTPRK (IntAct) [PMID 16169070].
GSTK1 interacts with RAB3GAP1 (IntAct) [PMID 17353931]; RAB3GAP2 (IntAct) [PMID 17353931]; RPN1 (IntAct/BioGRID) [PMID 17353931]; RPN2 (IntAct/BioGRID) [PMID 17353931, 36168628]; RPRD1A (IntAct) [PMID 17353931]; RPS6KA3 (IntAct) [PMID 17353931]; SEC63 (IntAct/BioGRID) [PMID 17353931]; SFXN1 (IntAct) [PMID 17353931]; SLC1A5 (IntAct) [PMID 17353931]; SLC3A2 (IntAct/BioGRID) [PMID 17353931]; SMC2 (IntAct) [PMID 17353931]; SNRPA1 (IntAct) [PMID 17353931]; SOD1 (IntAct/BioGRID) [PMID 29128334]; SRPRB (IntAct) [PMID 17353931]; SSR3 (IntAct) [PMID 17353931]; SSUH2 (BioGRID) [PMID 33961781]; STAT1 (IntAct) [PMID 17353931]; SYMPK (IntAct) [PMID 17353931]; SYT6 (BioGRID) [PMID 33961781]; TAF1 (BIND) [PMID 12808131]; TCTN3 (IntAct/BioGRID) [PMID 26638075]; TENT5C (BioGRID) [PMID 32963011]; TIMM23 (IntAct) [PMID 17353931]; TIPARP (BioGRID) [PMID 35439318]; TK2 (IntAct/BioGRID) [PMID 28514442, 33961781].
GSTK1 interacts with TMCO1 (IntAct) [PMID 17353931]; TMED10 (IntAct) [PMID 17353931]; TRIM67 (BioGRID) [PMID 36215168]; TSC22D1 (IntAct/BioGRID) [PMID 17353931]; TST (BioGRID) [PMID 31536960]; UFL1 (IntAct) [PMID 17353931]; UNC45A (IntAct) [PMID 17353931]; USO1 (IntAct) [PMID 17353931]; VCAM1 (IntAct) [PMID 22623428]; VDAC1 (IntAct) [PMID 17353931]; VDAC3 (IntAct) [PMID 17353931]; VEPH1 (IntAct) [PMID 17353931]; WIF1 (BioGRID) [PMID 33961781]; XPO4 (IntAct) [PMID 17353931]; XPO5 (IntAct/BioGRID) [PMID 17353931]; XPO7 (IntAct) [PMID 17353931]; YAF2 (BioGRID) [PMID 27684187]; YARS2 (BioGRID) [PMID 33961781]; YTHDF1 (IntAct) [PMID 17353931]; ZRANB1 (BioGRID) [PMID 35944360]; ZW10 (IntAct/BioGRID) [PMID 17353931].